Organism: Homo sapiens
Source: Probes & Drugs

Targets (8):
- ROCK2 (Rho associated coiled-coil containing protein kinase 2): biochemical pActivity 8.24; cellular pActivity 8.22
- IKBKB (inhibitor of nuclear factor kappa B kinase subunit beta): biochemical pActivity 6.86
- PRKCD (protein kinase C delta): biochemical pActivity 7.22
- MAP3K5 (mitogen-activated protein kinase kinase kinase 5): biochemical pActivity 5.78
- PIM1 (Pim-1 proto-oncogene, serine/threonine kinase): biochemical pActivity 6.51
- PRKCA (protein kinase C alpha): biochemical pActivity 5.5
- ROCK1 (Rho associated coiled-coil containing protein kinase 1): biochemical pActivity 6.04
- PRKCQ (protein kinase C theta): biochemical pActivity 5.68

Compound: THK01
